MGAT3 (Homo sapiens): relations recorded in MSigDB transcription factor motif sets

MGAT3 has its expression controlled by MAZ; MEF2A; PAX4; SP1; TBP.